# oxidoreductase activity, acting on the aldehyde or oxo group of donors, oxygen as acceptor

Organism: Mus musculus
Source: Gene Ontology annotations
Aspect: molecular function
Evidence codes: IDA direct assay; ISO sequence orthology

Catalysis of an oxidation-reduction (redox) reaction in which an aldehyde or ketone (oxo) group acts as a hydrogen or electron donor and reduces oxygen.

Genes annotated directly (1):
- Aox1 (aldehyde oxidase 1): enables, IDA (has input 1-methylnicotinamide) PMID:4256441; ISO

Further genes annotated to more specific terms (5):
- Adh7 (alcohol dehydrogenase 7 (class IV), mu or sigma polypeptide)
- Aox2 (aldehyde oxidase 2)
- Aox3 (aldehyde oxidase 3)
- Aox4 (aldehyde oxidase 4)
- Hao1 (hydroxyacid oxidase 1, liver)

Identifier: GO:0016623
Parent terms: is a oxidoreductase activity, acting on the aldehyde or oxo group of donors
Child terms with annotated genes: aldehyde oxidase activity (5); glyoxylate oxidase activity (1)
